Organism: Homo sapiens
Source: Enrichr library DepMap WG CRISPR Screens Broad CellLines 2019
Set type: genes whose CRISPR knockout reduces the fitness of a cancer cell line
Resource: https://depmap.org/

Genes (293):
AMD1, CLK2, MTRNR2L6, PPP6R2, BRIP1, ACACA, GOLGA8N, CYB5B, SLC35C1, SMR3B, MRPL37, COA6, SUPT20H, ATP5MG, MRPL46, CWC25, KRT17, GPHRA, MRPS2, GGT1, PA2G4, SLC4A7, NDUFAF1, LCE1E, COA3,
ASS1, POLR1G, TRUB2, FH, PSME2, MRPL24, FECH, PPP2R2A, TIPARP, CSDE1, GTPBP8, HSP90AB1, TIPRL, PABIR1, YME1L1, EFR3A, MTRFR, FCGR1BP, RASL10A, PEX6, YPEL1, GEMIN2, OSBP, SNRPA, DPH5,
ABRAXAS1, INO80B, C12orf56, RRAGC, RAB35, CA7, SRRD, TAF4, SGCE, KRTCAP2, EIF3J, MPZL1, CS, OR5H1, PGPEP1, CALN1, DPY30, C3orf38, HK2, SPICE1, RMND5A, ABCB10, DPH2, DARS2, ACAD9,
H2AC18, COQ5, CMIP, ZNF511, ATP5PF, RRAGA, MRPL44, UQCR10, DNAJC19, TNPO1, HSPA13, NIPBL, GSC2, MRPL30, RPUSD4, GTPBP10, H2BC21, ABCG1, PFAS, SDF2L1, GAB4, UQCC1, CD1D, CCL26, OR6C6,
TBC1D10A, ARMC5, NDUFS3, IBA57, SCO1, PITRM1, MTERF3, SNRPB2, CEP135, MRM2, NUFIP1, MTG1, GATC, ZNF506, LTB4R2, PAGR1, MYCBP, HAX1, TYW1B, PON1, COMMD8, SRD5A3, TP53BP1, MRPL23, DPPA3,
OVOL2, SCAF4, NAA30, SPRR2G, UBIAD1, SCO2, MTX2, CEP97, FDX2, AUTS2, DNAJA1, GTF2H2, YTHDF2, PDSS2, DDX39B, ARID3C, COX4I1, ATP5F1A, PDZK1IP1, MRPL47, OXA1L, EPC2, MRPS18C, ZNF622, ARHGEF7,
NDUFS1, KMT5A, NDUFB3, MTERF4, CIT, REXO2, SMARCA5, MAFF, GON4L, NR0B2, CEP68, TXN2, NSUN4, MRPS30, NDUFAF7, ATP6V0E1, SLBP, NDUFC2, TADA1, MIMS1, CYP4F2, ATP2B1, HOXD11, AP1G2, KCTD10,
EAF1, MTCH2, DCAF6, PIK3CA, OST4, FSAF1, H4C12, MRM3, PF4, LGALS9B, NDUFAF4, SSB, TRMT6, CCNC, TAF13, NDUFB7, MRPL22, SREBF1, H2AC14, GADD45GIP1, MRPS28, RAB11FIP5, COQ7, CCDC184, PXN,
EDF1, UBE2G2, SPINT1, FAM219A, H2BC12, PTCD1, DDX28, TPM4, OPA1, RPUSD3, DHRS4, FGFR1OP2, H3C1, PFDN4, VTI1B, SLC30A9, NOA1, TAF5L, COX6A1, PRX, GFPT1, ATP5PB, LCMT1, RPE65, DNAJB6,
EGLN1, NDUFC1, PALB2, CCDC107, UBE2T, MRPL1, COX18, CPAMD8, SGPP1, GCSH, NUP50, JUN, RPP25L, SLC25A48, NDUFS8, RAB18, ATP5PO, GADD45G, COA5, CLCC1, ARID3B, EML2-AS1, RBX1, RBM15, ACTR3,
PRKACA, FOXRED1, COX10, TSC22D2, CAND1, ZNF85, PAXIP1, MRPL58, TMEM242, TAF6L, CDCA3, TADA2B, SLC2A1, NSD1, GRID2, NFU1, ARF6, ADAT3, IDH3A, GATB, TMCO6, UPF3A, EED, GOLGA6L6, DDN,
MT2A, SLC39A10, PTDSS1, SDHAF1, SMCR8, NGRN, UMPS, DLST, NDUFB9, CLTB, PTGER3, NDUFB5, DUSP10, COX11, TRMT10C, CAPRIN1, TAF12, MYLIP

Gene list: KYSE-150
